Organism: Homo sapiens
Source: Rat Genome Database disease ontology annotations
Evidence codes: IAGP association of genotype and phenotype

Genes annotated directly (3):
- APC (APC regulator of Wnt signaling pathway): IAGP from ClinVar PMID:25741868
- POLE (DNA polymerase epsilon, catalytic subunit): onset, IAGP PMID:28404093 | susceptibility, IAGP PMID:27612425; IAGP PMID:33125191
- RNF43 (ring finger protein 43): exacerbates, IAGP PMID:32236609

Disease: ascending colon cancer
Identifier: DOID:218
Synonyms: Ca ascending colon; malignant neoplasm of right colon; malignant tumor of ascending colon
Parent terms: is a colon cancer
